Organism: Macaca mulatta
Source: Gene Ontology annotations
Aspect: molecular function
Evidence codes: IBA biological aspect of ancestor; IEA electronic annotation

Genes annotated directly (4):
- SLC22A4 (solute carrier family 22 member 4): enables, IBA; IEA
- SLC22A5 (solute carrier family 22 member 5): enables, IEA; IBA
- SLC16A9 (solute carrier family 16 member 9): enables, IEA
- SLC22A16 (solute carrier family 22 member 16): enables, IBA; IEA

Further genes annotated to more specific terms (2):
- SLC6A14 (solute carrier family 6 member 14)
- SLC22A1 (solute carrier family 22 member 1)

GO term: carnitine transmembrane transporter activity
Enables the transfer of carnitine across a membrane. Carnitine is a compound that participates in the transfer of acyl groups across the inner mitochondrial membrane.
Identifier: GO:0015226
Synonyms: vitamin Bt transporter activity
Parent terms: is a quaternary ammonium group transmembrane transporter activity; is a modified amino acid transmembrane transporter activity
Child terms with annotated genes: (R)-carnitine transmembrane transporter activity (3)
